# Roscovitine

Organism: Homo sapiens
Source: DSigDB
Evidence: kinase inhibitor profiling, MRC panel

Targets (3):
- MAPK15 (mitogen-activated protein kinase 15): 11.0% of control activity at 10.00uM
- DYRK1A (dual specificity tyrosine phosphorylation regulated kinase 1A): 13.0% of control activity at 10.00uM
- CDK2 (cyclin dependent kinase 2): 4.0% of control activity at 1.00uM; 3.0% of control activity at 10.00uM
